# fatty acid oxidation

Organism: Candida albicans SC5314
Source: Gene Ontology annotations
Aspect: biological process
Evidence codes: ISO sequence orthology

The removal of one or more electrons from a fatty acid, with or without the concomitant removal of a proton or protons, by reaction with an electron-accepting substance, by addition of oxygen or by removal of hydrogen.

Genes annotated directly (1):
- PEX11 (Pex11p): acts upstream of or within, ISO PMID:16978390

Further genes annotated to more specific terms (17):
- ALK8 (Alk8p)
- CAALFM_C604560WA (uncharacterized protein)
- CAALFM_CR08670CA (uncharacterized protein)
- CAALFM_CR08920WA (uncharacterized protein)
- CAALFM_CR09510CA (uncharacterized protein)
- CAT2 (carnitine O-acetyltransferase)
- ECI1 (dodecenoyl-CoA isomerase)
- FOX2 (bifunctional hydroxyacyl-CoA dehydrogenase/enoyl-CoA hydratase)
- FOX3 (Fox3p)
- PEX5 (Pex5p)
- POT1 (acetyl-CoA C-acyltransferase)
- POT1-2 (Pot1-2p)
- POX1 (Pox1p)
- POX1-3 (acyl-CoA oxidase)
- PXA1 (ATP-binding cassette long-chain fatty acid transporter)
- PXA2 (ATP-binding cassette long-chain fatty acid transporter)
- PXP2 (Pxp2p)

Identifier: GO:0019395
Parent terms: is a fatty acid metabolic process; is a lipid oxidation
Child terms with annotated genes: fatty acid beta-oxidation (16); fatty acid omega-oxidation (1)
